Atypical mycobacteriosis familial
Homo sapiens, Enrichr library Rare Diseases AutoRIF Gene Lists

Set type: genes associated with a disease
Resource: https://amp.pharm.mssm.edu/geneshot/

Genes (25):
AFM, C3, CASP1, CAST, CD19, CD27, CD4, CEL, CFP, CLEC7A, DEFB4A, IFNG, IFNGR2, IL12B, IL12RB1, IL21R, IL2RG, MYD88, NLRP3, SQSTM1, STAT1, SYK, TLR2, TLR4, TNF
